Organism: Homo sapiens
Source: miEAA, NPInter precursor

microRNAs (1):
- hsa-mir-6838

microRNA set: C9orf3
